Organism: Homo sapiens
Source: Harmonizome dataset GO Molecular Function Annotations 2023
Set type: molecular function
Association: gene-molecular function associations from curated gene annotations
Measurement: association by literature curation

Genes (14):
DERL1, LILRB2, CD244, ATP5F1A, TUBB4B, ATP5F1B, TUBB2A, PILRA, CD8A, LILRB1, HLA-E, TAPBP, CD8B, PILRB

Gene list: MHC class I protein binding
Interacting selectively and non-covalently with major histocompatibility complex class I molecules; a set of molecules displayed on cell surfaces that are responsible for lymphocyte recognition and antigen presentation. (Gene Ontology, GO_0042288)
Link: http://amigo.geneontology.org/amigo/term/GO:0042288
